Relations of Homo sapiens NR0B1 in MSigDB transcription factor motif sets, through Pathway Commons

NR0B1 has its expression controlled by AHR; ESRRA; NRF1; TBP.